Organism: Drosophila melanogaster
Source: FlyEnrichr library GO Biological Process GeneRIF Predicted zscore
Set type: genes predicted for the term from their co-expression with genes already linked to it

Genes (110):
CaMKII, Syn, elav, Sxl, unc-104, Hs3st-A, Sik2, sky, ct, nSyb, Snap25, Nf1, Eph, 2mit, shakB, Pvf3, Ten-a, Nep3, pan, rut, Sema1a, Nlg3, brp, Sh, Zyx,
unc79, qvr, inaE, EndoA, 5-HT1A, Atg1, ewg, Aplip1, ths, RabX4, robo3, Fife, Galphao, side, Oamb, Lar, aPKC, unc-13, Syt1, Alk, CASK, na, Plc21C, Gfrl, Pcf11,
Cow, Nlg2, Lrrk, Lrp4, chn, csw, Syt4, tutl, Ggamma1, Rbp, CadN, Shal, fwe, Dab, AGO1, fred, wnd, Ace, tow, cpx, Actbeta, Pka-C1, Appl, dlg1, sdt,
siz, EcR, Schip1, wit, DopEcR, sli, Khc-73, bun, 5-HT2B, cmpy, nwk, RhoGAPp190, pum, beta-Spec, Hs3st-B, futsch, Dop1R1, hiw, lap, shi, bchs, rg, spen, Octalpha2R, Dys,
Dap160, PlexB, miple1, Dscam2, Cadps, sgg, beat-Ia, Pur-alpha, mGluR, toy

Gene set: presynaptic membrane assembly (GO:0097105)
